# DNA-dependent DNA replication maintenance of fidelity (GO:0045005)

Organism: Danio rerio
Source: FishEnrichr library GO Biological Process 2018
Set type: genes annotated to a Gene Ontology biological process

Genes (19):
- tonsl (tonsoku-like, DNA repair protein)
- wrn (WRN RecQ like helicase)
- cenps (centromere protein S)
- tipin (timeless interacting protein)
- smarcal1 (SWI/SNF related, matrix associated, actin dependent regulator of chromatin, subfamily a-like 1)
- blm (BLM RecQ like helicase)
- msh2 (mutS homolog 2 (E. coli))
- eme1 (essential meiotic structure-specific endonuclease 1)
- pole (polymerase (DNA directed), epsilon)
- msh3 (mutS homolog 3 (E. coli))
- fbh1 (F-box DNA helicase 1)
- mms22l (MMS22-like, DNA repair protein)
- cenpx (centromere protein X)
- pold1 (polymerase (DNA directed), delta 1, catalytic subunit)
- zranb3 (zinc finger, RAN-binding domain containing 3)
- timeless (timeless circadian clock)
- eme2 (essential meiotic structure-specific endonuclease subunit 2)
- brca2 (BRCA2 DNA repair associated)
- msh6 (mutS homolog 6 (E. coli))
